microRNA set: LRIT1
Species: Homo sapiens
Database: miEAA, miRTarBase mature

microRNAs (1):
hsa-miR-1229-3p
